PRKD1
Homo sapiens, Enrichr library KEA 2015

Set type: substrates of a kinase
Resource: http://amp.pharm.mssm.edu/Enrichr

Genes (41):
CACNA1C DLC1 CERT1 EPAS1 HDAC5 PIK3R1 PTRH2 RABEP1 PPP1R14A TLR4 TNNI3 RIN1 SNAI1 HSPB1 HDAC7 SYK TCAP ARFIP1 MARK2 TLR5 AKT1 PRKD2 MAP4K1 SPHK2 CTNNB1
AHCYL1 PLCG1 PI4KB JUN TFAP2A PIP4K2A BAD SSH1 MYBPC3 CTTN OSBP KIDINS220 CFL1 PRKD1 CREB1 MBP
